SIX2 (SIX homeobox 2)
Homo sapiens, ChEA3 tissue library, osteoblast

Content: genes co-expressed with the factor in samples of this tissue

Co-expressed genes (300):
STON1 THRB RERG PTGER4 CYRIA SAMD5 MSX2 PRKCH S100P IL17D TMOD3 ZIC1 LDLRAD3 PPEF1 PROSER2 PCDHB5 MYL3 EPHX1 PRRX1 SLC2A12 TMEM50A RBMXP4 PCSK9 TOX GHR
RASGEF1A ABCC2 RP11-1042B17.2 C2CD4B WNT2B RP11-266L9.6 COL21A1 LCMT1 SCML2P2 PFN2 TTYH2 CBX3P2 CYP7A1 CNR1 ARL6IP5 ZIC4 MYLIP MROH9 EFNA5 CERS6 LMX1B PLSCR4 SLC47A1 OLFML1 ALDH3A2
SIX1 ARHGAP17 SDHDP6 SLC7A11 PDCD4 MICD SYT1 PF4 GNAL CHMP1B EGFL6 BUD13P1 WASL HPD INSRR OMD TSPAN8 PLPP3 LINGO1 LGR5 FAM8A1 DIRAS2 UBTD2 LRRC8D RBMS1
CILP2 NAB1 SCCPDH PIR RP11-266L9.3 CPZ RP11-213G2.3 NSMF RNF13 PDE4D CTBP2 ZBED3 ROBO2 SCEL AC007325.2 KLHL15 NPAS3 MYLK4 SMTNL2 KRT17P8 DCAF12 MN1 MTUS1 PIK3C2B PRKAG2
EYA4 CA8 DEFB116 IGHVIII-38-1 AC073465.1 AL139333.1 CDY10P GSTA5 ISCA1P3 MTATP6P20 MTND2P7 PSMC1P13 RP11-1059L18.1 RP11-365P13.6 RP11-393K19.1 RP11-402D21.3 RP11-444B24.2 RP11-568J23.7 RP11-593F5.1 RP11-642E20.5 RP13-266I11.1 RPL18AP17 RPL22P22 RPS27P26 RPS2P25
SNRPEP6 SSX14P TBC1D3P4 TRAJ43 VN1R3 VN1R92P LAPTM4A CARS1P1 RP11-56P9.4 GMDS ECM2 RP11-589N15.1 METTL21C SYNDIG1 JOSD1 FLRT3 CPO PDGFD PALM TSPAN11 AC092066.6 CYTH3 AIMP1P2 CYYR1 IMPA2
FAM217B KAZN CASTOR1 RSPO2 IFNGR1 ATP6V0CP2 CDRT15P5 RPL12P23 NKAIN2 RP11-278C7.1 STEAP4 NQO1 NPNT PLA2G4A PDGFRL CCNI FSIP1 RANBP9 GABPA RP11-472I20.6 CHCHD2P5 PDE7B DPRX UBXN4 BLOC1S5
MAP2K5 PKMP3 RP11-293D9.2 SCARA5 BASP1 TRBVA MTCO1P29 RP13-685P2.8 MMUT ZNF664 SERPINB5 PLEKHG1 SIX4 CCDC192 RP5-926E3.1 FXYD1 ADGRB3 CABYRP1 FOXC1 HDAC4 TOB1 COMMD2 OR10G7 ADRA2A RNF130
RP11-310H4.6 RTN3 KAZALD1 SCRG1 RCBTB2 MFAP4 CDC50B AMZ2P1 RP3-468K18.7 GMNC CNTNAP2 GAS1 RSL24D1P11 FKBP7 CPEB3 NF1P9 SPX IGDCC4 AHCYL2 TMEM74 AHCYL1 GUCY1A1 OR5D17P HEATR5A SPATS2L
RP3-435K13.1 CYP4F62P ST6GALNAC2 GS1-259H13.13 ABCC1 SPOCK2 DOK6 KCNT2 LMBRD1 CACNA2D3 FGD5 ZFTA LHFPL6 CHRDL2 RAD51AP2 IL3RA PIWIL4 COL9A3 USP25 AGBL3 PAQR5 ZNF704 CTB-88F18.4 MRPS16P1 GUCY1B1
SIK2 CCL13 CYBRD1 FRMD4B NRADDP RP11-475C16.1 FABP3 TFAMP1 WASF3 ADSS2 PALMD SLCO6A1 PCDHGA3 LHCGR ALDH3A1 SWAP70 COL14A1 RARRES2P2 CCND3P1 ANO2 RP11-307O1.1 MKX NUB1 TRAM1 ECRG4
DESI2 OR7K1P FNBP1 TRABD2B PTH1R AC079112.1 GPR174 OR4C49P PEX12P1 OR10AB1P RP11-385N17.3 CHRD IL18R1 PRDM11 TBPL1 SULF2 NID1 ZMYND15 IGSF3 SSTR5 KSR1 PPTC7 VSNL1 CADM3 COL11A1
